abnormal cytokine secretion
Mus musculus (genes given as human orthologs), Harmonizome dataset MPO Gene-Phenotype Associations

anomaly in the production or cellular release of any of the non-antibody proteins made by inflammatory leukocytes and some non-leukocytic cells that affect the behavior of other cells (Mammalian Phenotype Ontology, MP_0003009)

Link: http://www.informatics.jax.org/searches/Phat.cgi?id=MP:0003009
Set type: phenotype
Association: gene-phenotype associations from phenotyping studies of knockout mice
Measurement: association by various assays depending on phenotype

Genes (514):
A2M, ABCG1, ACKR4, ACP1, ADAM17, ADORA2A, ADORA2B, ADORA3, ADRB2, AGER, AHNAK, AHR, AIM2, AIRE, ANXA5, APBA3, APOE, ARHGEF2, ARHGEF5, ARHGEF6, ARRB2, ASH1L, ATF2, ATF3, ATG16L1,
ATG9A, AZI2, B2M, B3GNT2, B3GNT6, BAG4, BATF, BCL10, BCL2L1, BCL3, BHLHE40, BHLHE41, BIRC2, BIRC3, BPIFA1, BTLA, C3AR1, CABIN1, CACNB3, CACNB4, CADM1, CARD11, CARD9, CARMIL2, CASP12,
CASP4, CBLB, CC2D1A, CCAR2, CCL13, CCL5, CCR1, CCR2, CCR4, CCR5, CCR6, CCRL2, CD14, CD19, CD1D, CD200R1, CD247, CD274, CD276, CD28, CD300A, CD300LF, CD36, CD44, CD69,
CD7, CD74, CD84, CD86, CEBPB, CHI3L1, CIITA, CISH, CLEC10A, CLEC4D, CLEC4E, CLEC4F, CLEC6A, CLEC7A, CLIC4, CLNK, CNPY3, COMT, CORO1A, CR2, CRH, CRLF2, CRTAM, CTLA4, CTSE,
CTSS, CXCL10, CXCL16, CXCL6, CXCL9, CXCR2, DBNL, DEF6, DGKA, DGKZ, DHX58, DMD, DRD2, DTX1, DUSP1, DUSP10, DUSP2, DUSP4, E2F1, EBI3, EFS, EIF2AK2, EIF2AK4, EPHB6, ERAP1,
F3, FADS1, FAS, FASTK, FBN1, FBXO11, FCER1G, FCER2, FCMR, FFAR2, FGR, FLG, FLT3, FOS, FOXN1, FOXP3, FPR2, FYB1, FYN, G6PC2, GADD45B, GADD45G, GATA3, GBP5, GFI1,
GIMAP1-GIMAP5, GNAI2, GPR15, GPR34, GPR65, GPR84, GRN, HAVCR1, HAVCR2, HCK, HCST, HIF1A, HIVEP3, HLA-DMA, HLA-DQB1, HLA-G, HPGDS, HRH1, HSF1, HSH2D, HSP90AA1, HSPA1B, HSPB1, ICOS, ICOSLG,
IDO1, IDO2, IER3, IFIH1, IFIT2, IFNAR1, IFNAR2, IFNB1, IFNG, IFNGR1, IGHM, IKBKB, IKBKG, IL10, IL10RB, IL12B, IL12RB1, IL12RB2, IL13, IL13RA2, IL15, IL15RA, IL17A, IL17C, IL17F,
IL17RA, IL17RB, IL17RC, IL18, IL18R1, IL18RAP, IL1A, IL1B, IL1R1, IL1RAP, IL1RN, IL20RB, IL21R, IL22, IL23A, IL23R, IL25, IL27, IL27RA, IL2RG, IL33, IL33R, IL34, IL36R, IL4,
IL4R, IL5, IL6, IL6ST, IL9, ING4, IRAK1, IRAK2, IRAK3, IRAK4, IRF1, IRF5, IRF7, IRF8, IRF9, ITGAX, ITGB2, ITK, JAK3, KHSRP, KLRK1, KRT1, LAPTM5, LAT, LAT2,
LBP, LCP1, LCP2, LECT2, LEP, LEPR, LGALS1, LGALS3, LGALS3BP, LGMN, LIF, LIG4, LITAF, LPAR2, LTA, LTB4R, LTBR, LY9, LY96, MAF, MALT1, MAP3K2, MAP3K4, MAP3K8, MAP4K1,
MAP4K3, MAPK14, MAPK3, MAPK8, MAPKAPK2, MARCHF1, MARCHF7, MARCO, MARK2, MAVS, MBP, MBTPS1, MEFV, MERTK, MGAT5, MIF, MIR155, MMP1, MMP28, MMP7, MMP9, MOG, MPZ, MS4A2, MSR1,
MST1R, MUC2, MUC5B, MYD88, MYO1G, NAMPT, NCKAP1L, NCOA3, NDFIP1, NEDD4, NFATC1, NFATC2, NFATC2IP, NFIL3, NFKB1, NFKB2, NFKBIB, NFKBID, NFKBIZ, NLRC3, NLRC4, NLRC5, NLRP1, NLRP10, NLRP3,
NLRP6, NLRX1, NME2, NOD1, NOD2, NOS2, NPY1R, ORAI1, P2RX7, PACSIN1, PBK, PCSK1, PDCD1, PDCD1LG2, PDCD4, PDE4B, PDLIM2, PECAM1, PELI1, PGLYRP1, PGLYRP2, PGLYRP3, PGLYRP4, PGR, PIGR,
PIK3CG, PILRB, PIM2, PINK1, PLA2G2D, PLA2G4A, PLCD1, PLCG2, POMC, POU2AF1, PPARG, PPARGC1A, PPIA, PPP3CA, PPP3CB, PRF1, PRKCD, PRKCE, PRKCQ, PRKD2, PSTPIP2, PTGDR2, PTGER1, PTGER4, PTGS2,
PTPN13, PTPN2, PTPN22, PTPRC, PYCARD, RABGEF1, RAD50, RAG2, RAMP1, RAP1A, RASGRF2, RBPJ, RC3H2, RCAN1, REL, RETNLB, RFTN1, RGS16, RHBDD3, RHBDF2, RIPK2, RNF128, RNF19B, RORA, RSAD2,
SAMSN1, SASH3, SCTR, SDC1, SELENOK, SELP, SELPLG, SEMA4A, SERPINB1, SH2D1A, SH2D1B, SH2D2A, SH2D3C, SIGIRR, SIGLEC1, SIRT7, SIT1, SKAP1, SLAMF1, SLAMF6, SLC15A4, SLC37A4, SLPI, SMAD3, SOCS1,
SOCS2, SOCS3, SOD3, SPP1, SPRED1, SQSTM1, SSTR4, STAT1, STAT4, STAT6, STIM1, STK17B, STK4, STX11, SUCNR1, SYK, TANK, TAX1BP1, TBK1, TBX21, TESPA1, TGFB1, THBS1, TICAM1, TICAM2,
TIGIT, TIMD4, TIMP3, TIPE2, TIRAP, TLR1, TLR2, TLR3, TLR4, TLR5, TLR6, TLR7, TLR8, TLR9, TNF, TNFAIP3, TNFRSF10A, TNFRSF12A, TNFRSF13C, TNFRSF14, TNFRSF18, TNFRSF1A, TNFRSF1B, TNFRSF21, TNFRSF9,
TNFSF10, TNFSF11, TNFSF12, TNFSF13, TNFSF14, TNFSF4, TNIP1, TOLLIP, TRADD, TRAF3IP2, TRAF6, TRAFD1, TREML1, TRIB1, TRIM27, TRPM2, TRPV1, TSC22D3, TSLP, TUSC2, TXK, TYK2, TYROBP, UACA, UNC13D,
UNC93B1, USP18, USP25, VAV1, VDR, VIPR2, VTCN1, WAS, XCR1, ZAP70, ZBTB32, ZBTB7B, ZC3H12A, ZC3H12D
